# secondary palate development (GO:0062009)

Organism: Homo sapiens
Source: miEAA, GO Annotations indirect mature

microRNAs (376):
hsa-let-7a-3p hsa-let-7a-5p hsa-let-7b-3p hsa-let-7b-5p hsa-let-7c-3p hsa-let-7c-5p hsa-let-7d-5p hsa-let-7e-5p hsa-let-7f-1-3p hsa-let-7f-2-3p hsa-let-7f-5p hsa-let-7g-5p hsa-let-7i-5p hsa-miR-101-3p hsa-miR-103a-3p hsa-miR-106a-3p hsa-miR-106a-5p hsa-miR-106b-5p hsa-miR-107 hsa-miR-10a-5p hsa-miR-1185-1-3p hsa-miR-1185-2-3p hsa-miR-1200 hsa-miR-1228-3p hsa-miR-1233-3p
hsa-miR-1238-3p hsa-miR-1246 hsa-miR-1253 hsa-miR-125a-5p hsa-miR-125b-5p hsa-miR-1260b hsa-miR-1266-3p hsa-miR-1267 hsa-miR-1270 hsa-miR-1276 hsa-miR-1277-5p hsa-miR-128-1-5p hsa-miR-128-3p hsa-miR-130a-3p hsa-miR-130b-3p hsa-miR-130b-5p hsa-miR-132-3p hsa-miR-1322 hsa-miR-1324 hsa-miR-136-3p hsa-miR-137-3p hsa-miR-141-3p hsa-miR-142-3p hsa-miR-142-5p hsa-miR-144-3p
hsa-miR-144-5p hsa-miR-145-5p hsa-miR-1468-3p hsa-miR-146a-5p hsa-miR-147a hsa-miR-148a-3p hsa-miR-153-5p hsa-miR-154-3p hsa-miR-154-5p hsa-miR-155-5p hsa-miR-15a-5p hsa-miR-15b-5p hsa-miR-16-5p hsa-miR-17-5p hsa-miR-181a-5p hsa-miR-181c-5p hsa-miR-182-5p hsa-miR-1827 hsa-miR-183-3p hsa-miR-183-5p hsa-miR-186-5p hsa-miR-188-5p hsa-miR-18a-5p hsa-miR-18b-5p hsa-miR-190a-3p
hsa-miR-1910-3p hsa-miR-192-3p hsa-miR-192-5p hsa-miR-193a-3p hsa-miR-193b-3p hsa-miR-195-5p hsa-miR-196a-3p hsa-miR-196a-5p hsa-miR-196b-5p hsa-miR-1972 hsa-miR-199a-5p hsa-miR-19a-3p hsa-miR-19b-3p hsa-miR-200a-3p hsa-miR-200b-3p hsa-miR-202-3p hsa-miR-202-5p hsa-miR-203a-3p hsa-miR-204-5p hsa-miR-205-5p hsa-miR-206 hsa-miR-20a-5p hsa-miR-20b-5p hsa-miR-21-5p hsa-miR-211-5p
hsa-miR-2115-3p hsa-miR-212-3p hsa-miR-215-5p hsa-miR-216a-3p hsa-miR-216a-5p hsa-miR-218-5p hsa-miR-219a-5p hsa-miR-224-5p hsa-miR-2276-5p hsa-miR-23a-5p hsa-miR-23b-5p hsa-miR-2682-5p hsa-miR-26a-5p hsa-miR-26b-5p hsa-miR-27a-3p hsa-miR-27a-5p hsa-miR-27b-3p hsa-miR-29a-3p hsa-miR-29b-3p hsa-miR-300 hsa-miR-301a-3p hsa-miR-301b-3p hsa-miR-302a-5p hsa-miR-302b-3p hsa-miR-302d-3p
hsa-miR-3065-5p hsa-miR-30a-5p hsa-miR-31-5p hsa-miR-3183 hsa-miR-3200-5p hsa-miR-323a-3p hsa-miR-324-5p hsa-miR-329-3p hsa-miR-330-3p hsa-miR-335-5p hsa-miR-33a-3p hsa-miR-34a-3p hsa-miR-34a-5p hsa-miR-34b-5p hsa-miR-34c-3p hsa-miR-34c-5p hsa-miR-3609 hsa-miR-361-5p hsa-miR-3613-3p hsa-miR-362-3p hsa-miR-3661 hsa-miR-3666 hsa-miR-3679-3p hsa-miR-3681-3p hsa-miR-369-5p
hsa-miR-3690 hsa-miR-3692-5p hsa-miR-370-3p hsa-miR-371a-5p hsa-miR-371b-5p hsa-miR-372-3p hsa-miR-372-5p hsa-miR-373-3p hsa-miR-373-5p hsa-miR-374a-3p hsa-miR-374a-5p hsa-miR-375-3p hsa-miR-377-3p hsa-miR-378a-3p hsa-miR-378b hsa-miR-378c hsa-miR-378d hsa-miR-378e hsa-miR-378f hsa-miR-378g hsa-miR-378h hsa-miR-378i hsa-miR-381-3p hsa-miR-382-3p hsa-miR-3924
hsa-miR-3941 hsa-miR-3978 hsa-miR-409-3p hsa-miR-421 hsa-miR-422a hsa-miR-424-5p hsa-miR-425-5p hsa-miR-4292 hsa-miR-4295 hsa-miR-4307 hsa-miR-4310 hsa-miR-4316 hsa-miR-4324 hsa-miR-4427 hsa-miR-4438 hsa-miR-4446-5p hsa-miR-4450 hsa-miR-4452 hsa-miR-4458 hsa-miR-4469 hsa-miR-449a hsa-miR-449b-5p hsa-miR-449c-5p hsa-miR-4500 hsa-miR-4502
hsa-miR-452-5p hsa-miR-4528 hsa-miR-454-3p hsa-miR-4635 hsa-miR-4638-3p hsa-miR-4649-3p hsa-miR-4650-5p hsa-miR-4666a-3p hsa-miR-4667-5p hsa-miR-4668-5p hsa-miR-4680-3p hsa-miR-4683 hsa-miR-4700-5p hsa-miR-4723-3p hsa-miR-4731-5p hsa-miR-4732-5p hsa-miR-4753-3p hsa-miR-4757-5p hsa-miR-4762-3p hsa-miR-4782-3p hsa-miR-4783-5p hsa-miR-4789-5p hsa-miR-4796-3p hsa-miR-4799-5p hsa-miR-483-3p
hsa-miR-484 hsa-miR-486-5p hsa-miR-487b-3p hsa-miR-488-3p hsa-miR-491-5p hsa-miR-495-3p hsa-miR-495-5p hsa-miR-497-5p hsa-miR-5009-5p hsa-miR-5011-5p hsa-miR-503-3p hsa-miR-503-5p hsa-miR-505-3p hsa-miR-505-5p hsa-miR-5089-3p hsa-miR-5093 hsa-miR-510-3p hsa-miR-513a-5p hsa-miR-515-5p hsa-miR-516a-3p hsa-miR-516b-5p hsa-miR-5186 hsa-miR-5187-3p hsa-miR-5187-5p hsa-miR-5189-3p
hsa-miR-518c-5p hsa-miR-519a-3p hsa-miR-519b-3p hsa-miR-519c-3p hsa-miR-519d-3p hsa-miR-519e-5p hsa-miR-520a-3p hsa-miR-526b-3p hsa-miR-526b-5p hsa-miR-541-5p hsa-miR-544a hsa-miR-544b hsa-miR-548ae-3p hsa-miR-548ah-3p hsa-miR-548ah-5p hsa-miR-548aj-3p hsa-miR-548aj-5p hsa-miR-548am-3p hsa-miR-548aq-3p hsa-miR-548au-3p hsa-miR-548av-3p hsa-miR-548aw hsa-miR-548az-5p hsa-miR-548c-3p hsa-miR-548f-5p
hsa-miR-548g-3p hsa-miR-548g-5p hsa-miR-548j-3p hsa-miR-548t-5p hsa-miR-548u hsa-miR-548x-3p hsa-miR-548x-5p hsa-miR-551b-5p hsa-miR-5580-3p hsa-miR-5582-3p hsa-miR-5589-5p hsa-miR-5590-3p hsa-miR-5680 hsa-miR-5688 hsa-miR-570-3p hsa-miR-5701 hsa-miR-5702 hsa-miR-572 hsa-miR-574-3p hsa-miR-574-5p hsa-miR-578 hsa-miR-582-5p hsa-miR-590-5p hsa-miR-595 hsa-miR-603
hsa-miR-606 hsa-miR-6072 hsa-miR-6083 hsa-miR-610 hsa-miR-615-3p hsa-miR-616-3p hsa-miR-616-5p hsa-miR-619-3p hsa-miR-620 hsa-miR-624-3p hsa-miR-630 hsa-miR-631 hsa-miR-642a-5p hsa-miR-6501-5p hsa-miR-6511a-5p hsa-miR-652-3p hsa-miR-655-3p hsa-miR-664a-3p hsa-miR-670-3p hsa-miR-6715a-3p hsa-miR-6715b-3p hsa-miR-6731-3p hsa-miR-6744-3p hsa-miR-6758-3p hsa-miR-6758-5p
hsa-miR-6766-3p hsa-miR-6769b-3p hsa-miR-6770-5p hsa-miR-6777-3p hsa-miR-6779-3p hsa-miR-6780a-3p hsa-miR-6791-5p hsa-miR-6806-5p hsa-miR-6808-5p hsa-miR-6817-3p hsa-miR-6818-5p hsa-miR-6826-3p hsa-miR-6832-3p hsa-miR-6832-5p hsa-miR-6838-5p hsa-miR-6856-5p hsa-miR-6857-5p hsa-miR-6867-5p hsa-miR-6873-3p hsa-miR-6881-3p hsa-miR-6891-3p hsa-miR-6892-3p hsa-miR-6893-5p hsa-miR-7110-3p hsa-miR-7111-3p
hsa-miR-7151-3p hsa-miR-7152-5p hsa-miR-7157-5p hsa-miR-7159-5p hsa-miR-7161-5p hsa-miR-7162-3p hsa-miR-759 hsa-miR-7849-3p hsa-miR-8058 hsa-miR-8062 hsa-miR-8076 hsa-miR-8087 hsa-miR-8089 hsa-miR-8485 hsa-miR-877-3p hsa-miR-888-5p hsa-miR-9-5p hsa-miR-92a-3p hsa-miR-93-5p hsa-miR-933 hsa-miR-937-5p hsa-miR-939-3p hsa-miR-940 hsa-miR-944 hsa-miR-98-3p
hsa-miR-98-5p
